Organism: Mus musculus
Source: MSigDB 2026.2.Mm, GO biological process

Members (309):
Aak1, Abca2, Ache, Ackr3, Adipoq, Adm, Adrb2, Ahi1, Akap5, Amn, Ang, Ang2, Ang4, Ang5, Angpt1, Ankrd13a, Ankrd13b, Ankrd13d, Anxa2, Ap1b1, Ap2a1, Ap2a2, Ap2b1, Ap2m1, Ap2s1,
Ap3m1, Apela, Apln, Aplnr, Apoc1, Apoc2, Apoc3, Apoe, App, Arap1, Arc, Arf1, Arhgap27, Arhgef37, Arr3, Arrb1, Arrb2, Asgr1, Atad1, Atp5f1b, Atxn2, AU040320, B2m, BC051665, Bicd1,
Bmp2k, C3, Calca, Calcrl, Caly, Canx, Cap1, Cav1, Cav2, Cav3, Cbl, Cblb, Ccdc158, Ccdc32, Ccl19, Ccl21a, Ccr7, Cd14, Cd2ap, Cd300a, Cd36, Cd44, Cd63, Cd81, Cd9,
Ceacam1, Ceacam2, Clec9a, Cln3, Clta, Cltb, Cltc, Clu, Cntn2, Cts3, Cts8, Ctsj, Ctsm, Cttn, Cubn, Cxcl16, Cxcr1, Cxcr2, Dab2, Dgkd, Dkk1, Dlg4, Dll1, Dmbt1, Dnajc6,
Dnm1, Dnm2, Drd2, Drd3, Drd4, Dtnbp1, Efnb2, Egf, Enthd1, Entrep1, Epn1, Epn2, Epn3, Eps15, Ezr, Fcer1g, Fcer2a, Fcgr1, Fcgr2b, Fcgr4, Fcho1, Fcho2, Fchsd2, Fcmr, Flot1,
Fmr1, Fnbp1l, Fpr2, Fpr3, Gak, Gas7, Ghr, Ghrl, Ghsr, Gpr107, Grb2, Grem1, Gria1, Gria2, Grip1, Grk2, Grk3, Grk4, Gsg1l, H1f1, Hamp, Hamp2, Hap1, Hfe, Hgs,
Hip1, Hip1r, Hmmr, Hpca, Hpse, Hspa8, Hspg2, Ifitm3, Ighe, Il4, Inpp5f, Insr, Iqsec1, Iqsec2, Iqsec3, Itch, Itga4, Itgam, Itgb1, Itgb2, Itgb3, Itsn1, Itsn2, Kif3a, Ldlr,
Ldlrad3, Ldlrap1, Lmbr1l, Lmbrd1, Lpar1, Lrp1, Lrp2, Lrp6, Lrpap1, Lrrtm1, Lrrtm2, Ly75, Lyve1, Magi2, Marco, Mdm2, Mib2, Micall1, Mkln1, Mrc1, Mrc2, Msr1, Mtmr2, Myo6, Napb,
Ncdn, Necab2, Nedd4, Nedd4l, Neu3, Nlgn3, Nrg1, Nsf, Ntf3, Numb, Ophn1, Pacsin1, Pard3, Pcsk9, Picalm, Pick1, Pikfyve, Pip5k1c, Pla2r1, Plcg2, Pld2, Plk2, Plxnb2, Ppp3r1, Ppt1,
Ptger3, Ptpn5, Rab11fip5, Rab21, Rab31, Rab5a, Rab9, Rab9b, Rabep1, Rabgef1, Rala, Ralb, Ralbp1, Ramp1, Ramp2, Ramp3, Rin3, Rnasek, Rnf216, Rnf220, Rnf34, Rspo1, Sag, Scarb2, Scrib,
Scyl2, Sdc1, Sdcbp, Sele, Serpine1, Sfrp4, Sgip1, Sh3gl2, Sh3gl3, Sh3glb2, Siglec1, Siglech, Sirt2, Slc9a3, Slc9b2, Smap1, Snap25, Snap91, Snca, Snx1, Snx17, Snx9, Sorl1, Stab2, Ston1,
Ston2, Susd4, Syk, Syne1, Synj1, Synj2, Synj2bp, Syt11, Syt17, Tamalin, Tbc1d5, Tfr2, Tfrc, Tgfbr2, Tmem108, Tmub1, Tnk2, Tpcn2, Trf, Tspan7, Ubqln2, Ulk1, Unc119, Ush1g, Usp46,
Vac14, Vamp2, Vegfa, Vldlr, Vtn, Wasf1, Wasl, Wdr54, Wnt3a

Gene set: GOBP_RECEPTOR_MEDIATED_ENDOCYTOSIS
receptor-mediated endocytosis
Exact source: GO:0006898
